Organism: Danio rerio
Source: Alliance of Genome Resources disease annotations
Evidence codes: IEA electronic annotation

Associated genes (20):
- phka1a (phosphorylase kinase, alpha 1a (muscle)): implicated via orthology, IEA based on PHKA1 (Hsa)
- gyg1b (glycogenin 1b): implicated via orthology, IEA based on GYG1 (Hsa)
- prkag2b (protein kinase, AMP-activated, gamma 2 non-catalytic subunit b): implicated via orthology, IEA based on PRKAG2 (Hsa)
- phka2 (phosphorylase kinase, alpha 2 (liver)): implicated via orthology, IEA based on PHKA2 (Hsa)
- pfkmb (phosphofructokinase, muscle b): implicated via orthology, IEA based on PFK1 (Sce), PFK2 (Sce)
- slc2a2 (solute carrier family 2 member 2): implicated via orthology, IEA based on SLC2A2 (Hsa)
- pygb (phosphorylase, glycogen; brain): implicated via orthology, IEA based on pygl-1 (Cel)
- pfkpb (phosphofructokinase, platelet b): implicated via orthology, IEA based on PFK1 (Sce)
- phkg2 (phosphorylase kinase, gamma 2 (testis)): implicated via orthology, IEA based on PHKG2 (Hsa), Phkg2 (Rno)
- shrprbck1r (sharpin and rbck1 related): implicated via orthology, IEA based on RBCK1 (Hsa)
- pygmb (phosphorylase, glycogen, muscle b): implicated via orthology, IEA based on pygl-1 (Cel)
- pygl (phosphorylase, glycogen, liver): implicated via orthology, IEA based on PYGL (Hsa), pygl-1 (Cel)
- pfkma (phosphofructokinase, muscle a): implicated via orthology, IEA based on PFK1 (Sce), PFK2 (Sce)
- pfkpa (phosphofructokinase, platelet a): implicated via orthology, IEA based on PFK1 (Sce)
- pygma (phosphorylase, glycogen, muscle A): implicated via orthology, IEA based on pygl-1 (Cel)
- gys2 (glycogen synthase 2): implicated via orthology, IEA based on GYS2 (Hsa)
- phka1b (phosphorylase kinase, alpha 1b (muscle)): implicated via orthology, IEA based on PHKA1 (Hsa)
- prkag2a (protein kinase, AMP-activated, gamma 2 non-catalytic subunit a): implicated via orthology, IEA based on PRKAG2 (Hsa)
- gyg1a (glycogenin 1a): implicated via orthology, IEA based on GYG1 (Hsa)
- rbck1 (RanBP-type and C3HC4-type zinc finger containing 1): implicated via orthology, IEA based on RBCK1 (Hsa)

Further genes annotated to more specific terms (24):
- g6pc1b (glucose-6-phosphatase catalytic subunit 1b)
- phkb (phosphorylase kinase, beta)
- pgm5 (phosphoglucomutase 5)
- eno3 (enolase 3, (beta, muscle))
- gbe1a (1,4-alpha-glucan branching enzyme 1a)
- g6pc1a.2 (glucose-6-phosphatase catalytic subunit 1a, tandem duplicate 2)
- gaa (alpha glucosidase)
- pgam2 (phosphoglycerate mutase 2 (muscle))
- aldoaa (aldolase, fructose-bisphosphate A a)
- pgm1 (phosphoglucomutase 1)
- slc37a4b (solute carrier family 37 member 4b)
- aglb (amylo-alpha-1,6-glucosidase and 4-alpha-glucanotransferase b)
- prkag3a (protein kinase, AMP-activated, gamma 3a non-catalytic subunit)
- prkag1 (protein kinase, AMP-activated, gamma 1 non-catalytic subunit)
- gbe1b (1,4-alpha-glucan branching enzyme 1b)
- aldoab (aldolase, fructose-bisphosphate A b)
- lamp2 (lysosome associated membrane protein 2)
- slc37a4a (solute carrier family 37 member 4a)
- ldha (lactate dehydrogenase A4)
- agla (amylo-alpha-1,6-glucosidase and 4-alpha-glucanotransferase a)
- gys1 (glycogen synthase 1 (muscle))
- hif1ab (hypoxia inducible factor 1 subunit alpha b)
- g6pc1a.1 (glucose-6-phosphatase catalytic subunit 1a, tandem duplicate 1)
- hif1aa (hypoxia inducible factor 1 subunit alpha a)

Disease: glycogen storage disease
A glycogen metabolism disorder that has material basis in enzymes deficiencies necessary in the processing of glycogen synthesis or breakdown within muscles, liver, and other cell types.
Identifier: DOID:2747
Synonyms: glycogenoses; glycogenosis; glycogen storage diseases
Parent terms: is a glycogen metabolism disorder
Child terms with annotated genes: Danon disease (1); glycogen storage disease XV (2); glycogen storage disease IX (5); liver glycogen storage disease (1); muscle glycogen storage disease (1); glycogen storage disease X (1); glycogen storage disease XI (1); glycogen storage disease XII (2); glycogen storage disease XIII (1); congenital disorder of glycosylation It (2); glycogen storage disease I (5); lethal congenital glycogen storage disease of heart (4); glycogen storage disease VII (4); glycogen storage disease V (4); glycogen storage disease III (2); glycogen storage disease IV (2); glycogen storage disease II (1); glycogen storage disease VI (1)
